GO term: lysosomal protein catabolic process
Species: Sus scrofa
Database: Gene Ontology annotations
Description: Any cellular protein catabolic process that takes place in a lysosome.
Identifier: GO:1905146
Synonyms: cellular protein breakdown in lysosome; cellular protein catabolic process in lysosome; cellular protein catabolism in lysosome; cellular protein degradation in lysosome; lysosomal protein catabolism; lysosomal protein degradation
Parent terms: is a protein catabolic process in the vacuole
Aspect: biological process
Evidence codes: IBA biological aspect of ancestor; IDA direct assay; IEA electronic annotation

Genes annotated directly (2):
- CTSH (cathepsin H): involved in, IDA PMID:15752368; IEA
- TPP1 (tripeptidyl peptidase 1): involved in, IBA

Genes annotated directly: involved in, IEA (8):
GBA1, PLBD1, SMURF2, CST7, VMA12, LAMP2, VPS13A, CLN3
